neuromuscular junction development
Homo sapiens, Gene Ontology annotations

A process that is carried out at the cellular level which results in the assembly, arrangement of constituent parts, or disassembly of a neuromuscular junction.

Identifier: GO:0007528
Synonyms: neuromuscular junction organization
Parent terms: is a synapse organization
Child terms with annotated genes: establishment of synaptic specificity at neuromuscular junction (2); synaptic assembly at neuromuscular junction (6); skeletal muscle acetylcholine-gated channel clustering (5); neuromuscular junction development, skeletal muscle fiber (1)
Aspect: biological process
Evidence codes: IBA biological aspect of ancestor; IDA direct assay; IEA electronic annotation; IMP mutant phenotype; ISS sequence or structural similarity; TAS traceable author statement

Genes annotated directly (10):
- MUSK (muscle associated receptor tyrosine kinase): involved in, IDA PMID:25537362; ISS; IEA
- LRRK2 (leucine rich repeat kinase 2): involved in, IMP PMID:21159966
- ZC4H2 (zinc finger C4H2-type containing): involved in, ISS
- DNAJA3 (DnaJ heat shock protein family (Hsp40) member A3): involved in, IDA PMID:19038220; IEA
- DCTN1 (dynactin subunit 1): involved in, IMP (occurs in spinal cord motor neuron) PMID:18305234
- DVL1 (dishevelled segment polarity protein 1): involved in, ISS
- ANK3 (ankyrin 3): involved in, ISS
- PDZRN3 (PDZ domain containing ring finger 3): involved in, IBA; IEA
- CACNB2 (calcium voltage-gated channel auxiliary subunit beta 2): involved in, TAS PMID:8494331
- CHRNA1 (cholinergic receptor nicotinic alpha 1 subunit): acts upstream of or within, IMP PMID:9221765

Genes annotated directly: involved in, IBA (8):
KY, UTRN, NEDD4, NEDD4L, DOK7, PPFIBP1, AGRN, PPFIBP2

Genes annotated directly: involved in, IEA (7):
- ERBB3 (erb-b2 receptor tyrosine kinase 3)
- FNTA (farnesyltransferase, CAAX box, subunit alpha)
- GABPA (GA binding protein transcription factor subunit alpha)
- MAP2K1 (mitogen-activated protein kinase kinase 1)
- MAP2K4 (mitogen-activated protein kinase kinase 4)
- RAF1 (Raf-1 proto-oncogene, serine/threonine kinase)
- RAPSN (receptor associated protein of the synapse)

Further genes annotated to more specific terms (9):
CNTNAP1, DAG1, EFHC2, F2R, FBXO45, GPHN, LRP4, MYCBP2, SKP1
